Set: Gestational Trophoblastic Neoplasms
Species: Homo sapiens
Database: Enrichr library DisGeNET
Set type: genes associated with a disease
Resource: https://www.disgenet.org

Genes (40):
- CDKN1C (cyclin dependent kinase inhibitor 1C)
- BCL2 (BCL2 apoptosis regulator)
- USP14 (ubiquitin specific peptidase 14)
- PPP1R13B (protein phosphatase 1 regulatory subunit 13B)
- DAB2 (DAB adaptor protein 2)
- PAK2 (p21 (RAC1) activated kinase 2)
- PAK1 (p21 (RAC1) activated kinase 1)
- AKIRIN2 (akirin 2)
- LEP (leptin)
- MCL1 (MCL1 apoptosis regulator, BCL2 family member)
- QTRT1 (queuine tRNA-ribosyltransferase catalytic subunit 1)
- RASSF1 (Ras association domain family member 1)
- EGFR (epidermal growth factor receptor)
- MIR518B (microRNA 518b)
- ERBB3 (erb-b2 receptor tyrosine kinase 3)
- PEG3 (paternally expressed 3)
- FTL (ferritin light chain)
- NME1 (NME/NM23 nucleoside diphosphate kinase 1)
- KIF7 (kinesin family member 7)
- MUC1 (mucin 1, cell surface associated)
- TP53 (tumor protein p53)
- ZFP36L2 (ZFP36 like 2 zinc finger CCCH-type)
- ZNF248 (zinc finger protein 248)
- PSCA (prostate stem cell antigen)
- POU5F1 (POU class 5 homeobox 1)
- QPCT (glutaminyl-peptide cyclotransferase)
- ETFA (electron transfer flavoprotein subunit alpha)
- ERBB2 (erb-b2 receptor tyrosine kinase 2)
- BCHE (butyrylcholinesterase)
- ERV3-1 (endogenous retrovirus group 3 member 1, envelope)
- SRY (sex determining region Y)
- PSG6 (pregnancy specific beta-1-glycoprotein 6)
- NANOG (Nanog homeobox)
- IGFBP1 (insulin like growth factor binding protein 1)
- ZBTB7A (zinc finger and BTB domain containing 7A)
- PSG2 (pregnancy specific beta-1-glycoprotein 2)
- STAT3 (signal transducer and activator of transcription 3)
- CORO1A (coronin 1A)
- MIR525 (microRNA 525)
- DOC2A (double C2 domain alpha)
